Organism: Homo sapiens
Source: Enrichr library Cancer Cell Line Encyclopedia
Set type: genes highly expressed in a cancer cell line relative to other lines
Resource: https://portals.broadinstitute.org/ccle/home

Genes (276):
P2RX1, CD79B, MDM4, CEACAM21, APBA1, C19orf18, FBXW4P1, SERHL2, LINC00163, SH2D3C, LOC441179, MPEG1, LOC100128751, KCNMB1, LOC284749, LOC100130503, CD72, WT1-AS, KCNK12, AOX1, PTK2B, CORO2B, TRAPPC2, STARD9, THBS4,
PARP15, RNF208, LOC100506251, MLIP, TIFAB, KCNA3, VPREB1, LOC145663, MS4A4A, LCN8, GRK2, CPA6, PHACTR3, ZNF771, EBF1, BACH2, GP5, KCNJ12, LOC100506983, NFATC4, MARCHF1, PAOX, TASL, OPALIN, ZNF169,
FAM30A, GAB1, MYO1H, CAMK4, STK38, IGHV3-23, FLI1, MYBPH, ZAP70, CAPSL, CTNNBL1, LINC01558, CCDC81, CLEC2D, WNT16, IGLL1, CCDC141, ZNF497, FLT3, AFF2, ZNF22-AS1, ARID5A, GCSAM, LGR6, LOC440993,
MEF2C, PLEKHG4B, ZNF107, ALKAL2, SLAMF1, SLC35E3, LCN10, TTC7A, CORO6, ZNF626, DCHS2, VPS26B, GZMK, CD22, SNHG7, LOC100506247, VN1R5, MERTK, CD19, DNTT, TYRO3P, OFD1, MYT1L, RAG2, SLC22A16,
TLR10, AEBP1, NIBAN3, INSR, ZNF70, GUSBP11, RGMA, HPS4, E2F2, DCANP1, LOC100507392, MPPED2, RASAL1, SLFNL1, IGLV3-1, FLJ38379, TCL1A, ASPRV1, PITPNM2, TFIP11, LY86, SCML4, ANKMY1, HCG27, DRAXIN,
TMEM131L, RSBN1, MIGA2, CELF6, SCARF1, DLEU2, LILRA2, IGHV3-72, LOC284551, GPR18, EPC1, BLK, BLNK, SPAG6, FBXW7, FAM13A-AS1, LOC641518, TTPA, LAT2, LOC100506459, MILR1, LINC00427, TRAJ41, FBRSL1, LOC100507429,
ITGA8, GNMT, ERCC6L2, IGLV3-19, BEST3, ZNF491, ST3GAL3, QRSL1, HLX, C21orf58, HMHB1, VPREB3, IRAG2, S1PR4, NCKAP5, ABHD17B, LOC100507043, SPPL2B, SELL, PLD4, CATSPER2, CHST6, CD96, HAR1A, SH2D4B,
LDLRAD4, ATRNL1, TMEM272, SPACDR, CCDC62, SLC15A2, ANKRD26P3, C1QTNF4, PNPLA7, LOC100130275, ZNF510, RADIL, LRRC8C-DT, INSC, ITIH4, LOC646214, SLC26A9, ERG, ARRDC2, LRFN2, ABHD12B, MYH3, SNX22, EFCAB5, LOC100507140,
LRRC3B, NRG3, ITPKA, TBC1D14, CLEC14A, LOC100130950, TRAC, DOK3, VWCE, LOC100506606, APBB1IP, MIR600HG, LOC100130219, LOC100652787, KIF12, DBIL5P2, IL12RB2, NLRP3, HMX2, PAN3-AS1, NELL1, LAMP5, CD247, SYNPO, RBM5,
GLT1D1, LINC00324, VIPR2, LOC100507254, YPEL1, GOLGA2P5, ZFP2, CNKSR2, AGRP, MAP3K1, VAMP1, STIM2, GNG7, WBP2NL, LINC02909, LOC100506972, CNTRL, RCSD1, PAN3, ZNF549, NIN, IGHM, ODF2, DESI2, LOC100507049,
NYNRIN, HTRA3, RAG1, LTK, TENM4, LOC100506070, MDGA2, PDCL, TTF1, CD84, ADARB1, CDK9, FPGS, ABHD15, FGF9, RORB, LRRC15, MYO15B, ARMH1, HECW1, LOC100130458, EIPR1, ANKS1B, LEF1, TOP2B,
IL7R

Gene set: MHHCALL3 HAEMATOPOIETIC AND LYMPHOID TISSUE
